Organism: Danio rerio
Source: FishEnrichr library GO Biological Process 2018
Set type: genes annotated to a Gene Ontology biological process

Genes (16):
- apoeb (apolipoprotein Eb)
- apoa1a (apolipoprotein A1a)
- ephx2 (epoxide hydrolase 2, cytoplasmic)
- cyp7b1 (cytochrome P450 family 7 subfamily B member 1)
- zgc:162608 (zgc:162608)
- cyp7a1 (cytochrome P450 family 7 subfamily A member 1)
- apoa1b (apolipoprotein A1b)
- si:dkey-7f3
- apoea (apolipoprotein Ea)
- cyp39a1 (cytochrome P450 family 39 subfamily A member 1)
- nr1h4 (nuclear receptor subfamily 1, group H, member 4)
- nr1h5 (nuclear receptor subfamily 1, group H, member 5)
- apoa4b
- apoa4a (apolipoprotein A4 a)
- ldlra (low density lipoprotein receptor a)
- nr1h3 (nuclear receptor subfamily 1, group H, member 3)

Gene list: sterol homeostasis (GO:0055092)
